Phenotype: hatching behavior
Species: Danio rerio
Database: ZFIN single-gene phenotypes, by affected structure or process
Description: The specific behavior of an organism during the emergence from an egg shell. In Drosophila for example, the larva swings its head reiteratively through a semicircular arc, using its mouth hooks to tear apart the chorion in front of it and thus free itself from within the egg shell.
Identifier: GO:0035187
Synonyms: hatching behaviour
Parent terms: is a behavior; part of hatching
Aspect: biological process

Genes whose perturbation gives this phenotype (2):
- nod1 (nucleotide-binding oligomerization domain containing 1): (decreased rate) nod1<ihb52/ihb52> ZDB-PUB-170609-3
- katnal2 (katanin p60 subunit A like 2): (decreased process quality) katnal2<zf3701/zf3701> ZDB-PUB-220813-3
